lens subluxation
Danio rerio, Alliance of Genome Resources disease annotations

Incomplete rupture of the zonule with the displaced lens remaining behind the pupil. In dislocation, or complete rupture, the lens is displaced forward into the anterior chamber or backward into the vitreous body. When congenital, this condition is known as ECTOPIA LENTIS.

Identifier: DOID:11364
Synonyms: lens dislocation; Lens Dislocation and Subluxation; Lens Dislocations; lens subluxations; subluxation of lens
Parent terms: is a lens disease
Child terms with annotated genes: Ectopia Lentis (3)
Evidence codes: IEA electronic annotation

Associated genes (2):
- asph (aspartate beta-hydroxylase): implicated via orthology, IEA based on ASPH (Hsa)
- fbn1 (fibrillin 1): implicated via orthology, IEA based on FBN1 (Hsa)

Further genes annotated to more specific terms (2):
adamtsl4, hspg2
